glycosylceramide flippase activity
Mus musculus, Gene Ontology annotations

Catalysis of the movement of glycosylceramide from the exoplasmic to the cytosolic leaflet of a membrane, using energy from the hydrolysis of ATP. Glycosylceramides are ceramides containing a functional group derived from a sugar.

Identifier: GO:0140351
Synonyms: glycoceramide flippase activity; glycosylceramide flippase activity (exoplasmic to cytosolic leaflet)
Parent terms: is a sphingolipid intramembrane carrier activity; is a flippase activity
Aspect: molecular function
Evidence codes: IEA electronic annotation; ISO sequence orthology

Genes annotated directly (2):
- Atp10a (ATPase, class V, type 10A): enables, IEA; ISO
- Atp10b (ATPase, class V, type 10B): enables, ISO
